Organism: Macaca mulatta
Source: Gene Ontology annotations
Aspect: biological process
Evidence codes: IEA electronic annotation

Genes annotated directly (2):
- DDX11 (DEAD/H-box helicase 11): involved in, IEA
- TIMELESS (timeless circadian regulator): involved in, IEA

GO term: cellular response to bleomycin
Any process that results in a change in state or activity of a cell (in terms of movement, secretion, enzyme production, gene expression, etc.) as a result of a bleomycin stimulus.
Identifier: GO:1904976
Parent terms: is a cellular response to nitrogen compound; is a cellular response to oxygen-containing compound; is a response to bleomycin
